SCARNA7 (Homo sapiens): relations recorded in curated interaction databases

SCARNA7 interacts with RIGI (BioGRID) [PMID 32513696]; VIRMA (BioGRID) [PMID 29507755].